Peripheral Nerve Injuries
Mus musculus, Rat Genome Database disease ontology annotations

Injuries to the PERIPHERAL NERVES.

Identifier: DOID:9001240
Synonyms: Peripheral Nerve Injury
Parent terms: is a peripheral nervous system disease; is a Nerve Injuries; is a Nervous System Trauma
Evidence codes: IEP expression pattern; IMP mutant phenotype; ISO sequence orthology

Genes annotated directly (43):
- Ager (advanced glycosylation end product-specific receptor): ISO from CTD PMID:25014009
- Ank3 (ankyrin 3, epithelial): ISO PMID:10915577
- Apoa4 (apolipoprotein A-IV): ISO PMID:2120218
- Apoe (apolipoprotein E): ISO PMID:20406857; ISO PMID:2419900
- Bdnf (brain derived neurotrophic factor): IEP PMID:23466809; ISO PMID:11425916; ISO PMID:32822705
- Capn2 (calpain 2): ISO PMID:25150005
- Cbl (Cbl proto-oncogene): ISO PMID:30021515
- Cblb (Cbl proto-oncogene b): ISO PMID:30021515
- Ccl2 (C-C motif chemokine ligand 2): ISO PMID:22466130
- Chl1 (cell adhesion molecule L1-like): ISO PMID:21452236
- Chrna5 (cholinergic receptor, nicotinic, alpha polypeptide 5): ISO PMID:15652389
- Dag1 (dystroglycan 1): ISO PMID:16254495
- Ephb2 (Eph receptor B2): ISO PMID:32149862
- Erbb2 (erb-b2 receptor tyrosine kinase 2): ameliorates, ISO PMID:23437108
- Gh (growth hormone): treatment, ISO PMID:21945950
- Hhip (Hedgehog-interacting protein): ISO PMID:19515211
- Hspa5 (heat shock protein family A (Hsp70) member 5): ISO PMID:21940431
- Htr7 (5-hydroxytryptamine (serotonin) receptor 7): ISO PMID:21693130
- Il18 (interleukin 18): ISO PMID:23000553
- Il1b (interleukin 1 beta): ISO PMID:23121415
- Il6 (interleukin 6): ISO PMID:21492407
- Il6ra (interleukin 6 receptor, alpha): ISO PMID:21492407
- Irf5 (interferon regulatory factor 5): ISO PMID:29927790
- Kcnb1 (potassium voltage gated channel, Shab-related subfamily, member 1): ISO PMID:24355600
- L1cam (L1 cell adhesion molecule): IMP PMID:21376041; ISO PMID:17640175
- Mir96 (microRNA 96): ISO PMID:19699278
- Mmp3 (matrix metallopeptidase 3): ISO PMID:17027671
- Mmp7 (matrix metallopeptidase 7): ISO PMID:17027671
- Ngf (nerve growth factor): ISO PMID:11425916 | treatment, ISO PMID:22669154; ISO PMID:27392124
- Ngfr (nerve growth factor receptor (TNFR superfamily, member 16)): ISO PMID:22302815 | treatment, ISO PMID:22669154
- Nog (noggin): treatment, IMP PMID:17258709
- Nts (neurotensin): ISO PMID:8866516
- P2rx4 (purinergic receptor P2X, ligand-gated ion channel 4): sexual dimorphism, ISO PMID:29927790
- Plau (plasminogen activator, urokinase): ISO PMID:22300381
- Procr (protein C receptor, endothelial): IEP PMID:27771530
- Ptgs1 (prostaglandin-endoperoxide synthase 1): disease progression, ISO PMID:14576556
- Ptgs2 (prostaglandin-endoperoxide synthase 2): ISO PMID:14871450
- Reg3b (regenerating islet-derived 3 beta): ISO PMID:15896308
- Runx2 (runt related transcription factor 2): ISO PMID:34902518
- Serpinf1 (serine (or cysteine) peptidase inhibitor, clade F, member 1): ISO PMID:22300381
- Shh (sonic hedgehog signaling molecule): ISO PMID:22994531
- Tnf (tumor necrosis factor): ISO PMID:19543754; ISO PMID:24845379
- Trpa1 (transient receptor potential cation channel, subfamily A, member 1): ISO PMID:18514429
